BCL11A (BCL11 transcription factor A)
Homo sapiens, ChEA3, ARCHS4 co-expression library

Content: the 300 genes whose expression follows the factor's most closely across public RNA-seq samples

Co-expressed genes (300):
NFIB, NFIA, RUNX1T1, SOX4, SOX11, BCL11B, ADD2, NEUROD6, DPYSL2, CNTNAP2, EPHA5, MAP1B, FOXG1, SOX5, NUDT3, MYT1L, PTBP2, XPR1, TCF4, NREP, STMN1, MARCHF6, DCX, FAM117B, DAB1,
ZNF391, ST6GAL2, PELI2, CASP2, SEZ6, SSBP2, CXADR, KIDINS220, TUBA1A, ZNF286B, GRIA1, ATRX, ZFPM2, ACVR2A, HECW1, MLLT11, KIAA0408, THSD7A, ETNK1, TP53BP1, NOL4, ADNP, LRRTM4, PDS5B, LMO3,
ASXL3, EFR3B, VN1R76P, PAK5, ZNF286A, NOL4L, SHISA2, SRSF6, NHSL1, CDH7, FAM110B, AMER2, GSTA4, MAP2, LCOR, SLC24A2, TTC3, SUGT1, TBC1D24, MPPED2, PHACTR3, SYT14, EPHA7, CEP170, TRA2A,
TULP4, SLC44A5, AFF3, WNK3, ATAT1, NBEA, ELOVL6, JAKMIP2, PDE1A, CSRP2, TMC2, CBX5, AUTS2, BRD3, DEFB112, PPFIA2, AKAP9, FNBP1L, WIPF3, TIAM2, GPR12, ANKRD10, TNRC6B, ZNF300, PGAP1,
ST18, MARCKS, CDK5R1, CRMP1, REEP1, LRRC7, AKT3, ST8SIA2, KAT6B, PPP2R2B, MAGI2, KCNQ3, DRAXIN, ELAVL4, CTTNBP2, ANKRD36, ZBTB18, STRBP, ZC2HC1A, PTEN, TXNDC8, DAAM1, ZDHHC15, GLYATL1B, SZRD1,
ARID2, SYN3, GDAP1, CAMKV, RTN1, SHANK2, SUZ12P1, PTPRD, RUFY2, HNRNPH1, TIA1, CSRNP3, PAFAH1B2, NTRK3, FOSL1P1, GANAB, ANKRD20A19P, LRRC49, HUNK, SLCO5A1, SRGAP2B, RNF182, FAM30B, UNC79, ZNF292,
ZNF570, WDR1, FGF13, TRIM2, MTF2, TAF9B, SBNO1, SEC61A1, HDLBP, RO60, ZNF532, USP3, ZEB2, ST8SIA1, R3HDM2, GPR137C, CCDC88A, UPF1, SDF4, P4HB, STMN2, TBL1XR1, ZNF626, KLF7, PAN3,
SOCS2, RNFT2, TIGD1, RAB1B, FAM30C, RALYL, SURF4, GRIK3, PAFAH1B3, RASGEF1B, AEBP2, POGZ, ARRDC3, LRRC59, RHOC, ZNF793, TRMT9B, EIF4G1, DCLRE1C, SANBR, ZNF667, SNX27, CCSER1, INPPL1, TCF23,
DNTT, WDR47, ATP8A2, DNAH10OS, PUM2, ELMOD1, TRAPPC2, HMGB1, ZNF451, NUCB1, MOGS, NFE2L1, NYAP2, LY6G5C, SUPT6H, CACNA1E, MN1, SLC6A15, MYO1C, APH1A, NOP9, NXNL2, SLC39A7, INSR, RUFY3,
YKT6, FAM234B, ZNF891, RAD52, U2AF2, NEXMIF, AMER3, ZNF284, DNMT3A, ERC2, ZNF738, NACC1, BLTP2, POU5F2, GPRASP3, KLHL7, ZNF519, ISY1-RAB43, ZDHHC5, HDGF, ZNF382, SEMA3A, CAPNS1, FLII, SND1,
TAOK2, LRCH2, PCMTD2, MPPED1, ARID1B, MEF2C, SH2D6, SRSF3, KLHL28, KCNV1, TARBP1, MGAT4B, SKA2, RAB35, TRIM36, FAM171B, MINK1, PRKY, ZNF814, ZNF333, GRIA3, ZNF285, ZNF195, SMG5, SIAH3,
PCDHB1, DYNAP, MIR1915HG, ZNF662, RAB5C, PHIP, CLNK, RER1, PKM, OGA, EIF4H, CPEB4, NCAM1, UBA6, PRELID3A, DELEC1, SLC4A2, TIAL1, RAD23B, CDC42BPB, FAM120A, LAMP1, TPD52L2, LYRM4, CEP95
